Organism: Homo sapiens
Source: miEAA, GO Annotations indirect mature

microRNAs (214):
hsa-miR-1-3p, hsa-miR-103a-3p, hsa-miR-105-5p, hsa-miR-106a-3p, hsa-miR-106a-5p, hsa-miR-106b-3p, hsa-miR-106b-5p, hsa-miR-107, hsa-miR-10a-5p, hsa-miR-10b-5p, hsa-miR-1228-5p, hsa-miR-1233-3p, hsa-miR-124-3p, hsa-miR-1250-3p, hsa-miR-1275, hsa-miR-128-3p, hsa-miR-1287-5p, hsa-miR-1292-5p, hsa-miR-130a-3p, hsa-miR-130a-5p, hsa-miR-130b-3p, hsa-miR-139-3p, hsa-miR-141-3p, hsa-miR-142-5p, hsa-miR-144-3p,
hsa-miR-148b-3p, hsa-miR-151a-5p, hsa-miR-151b, hsa-miR-152-3p, hsa-miR-153-3p, hsa-miR-155-3p, hsa-miR-155-5p, hsa-miR-17-3p, hsa-miR-17-5p, hsa-miR-181a-5p, hsa-miR-181b-5p, hsa-miR-181c-5p, hsa-miR-182-5p, hsa-miR-186-3p, hsa-miR-18a-5p, hsa-miR-190b-5p, hsa-miR-192-5p, hsa-miR-193a-3p, hsa-miR-193b-3p, hsa-miR-197-3p, hsa-miR-19a-3p, hsa-miR-19b-3p, hsa-miR-200a-3p, hsa-miR-200a-5p, hsa-miR-200c-3p,
hsa-miR-200c-5p, hsa-miR-205-5p, hsa-miR-20a-3p, hsa-miR-20a-5p, hsa-miR-20b-5p, hsa-miR-21-3p, hsa-miR-21-5p, hsa-miR-214-3p, hsa-miR-215-5p, hsa-miR-216a-5p, hsa-miR-216b-3p, hsa-miR-217-5p, hsa-miR-22-3p, hsa-miR-221-3p, hsa-miR-222-3p, hsa-miR-2278, hsa-miR-23a-3p, hsa-miR-23b-3p, hsa-miR-2467-3p, hsa-miR-25-3p, hsa-miR-26a-1-3p, hsa-miR-26a-2-3p, hsa-miR-26a-5p, hsa-miR-26b-5p, hsa-miR-298,
hsa-miR-29a-3p, hsa-miR-29a-5p, hsa-miR-29b-3p, hsa-miR-29c-3p, hsa-miR-301a-3p, hsa-miR-301a-5p, hsa-miR-301b-3p, hsa-miR-302a-3p, hsa-miR-3131, hsa-miR-3135b, hsa-miR-3144-3p, hsa-miR-32-5p, hsa-miR-3201, hsa-miR-320a-3p, hsa-miR-328-5p, hsa-miR-33b-3p, hsa-miR-34a-3p, hsa-miR-34a-5p, hsa-miR-3605-5p, hsa-miR-3652, hsa-miR-3658, hsa-miR-3671, hsa-miR-3692-5p, hsa-miR-370-5p, hsa-miR-376a-5p,
hsa-miR-377-3p, hsa-miR-382-5p, hsa-miR-425-5p, hsa-miR-4269, hsa-miR-4271, hsa-miR-4272, hsa-miR-4278, hsa-miR-4287, hsa-miR-429, hsa-miR-4328, hsa-miR-4430, hsa-miR-4447, hsa-miR-4468, hsa-miR-4471, hsa-miR-4472, hsa-miR-4505, hsa-miR-4514, hsa-miR-4525, hsa-miR-4649-5p, hsa-miR-4651, hsa-miR-4653-3p, hsa-miR-4665-5p, hsa-miR-4685-3p, hsa-miR-4687-5p, hsa-miR-4692,
hsa-miR-4706, hsa-miR-4723-5p, hsa-miR-4725-3p, hsa-miR-4781-5p, hsa-miR-4791, hsa-miR-484, hsa-miR-486-3p, hsa-miR-486-5p, hsa-miR-492, hsa-miR-494-3p, hsa-miR-494-5p, hsa-miR-5010-5p, hsa-miR-505-3p, hsa-miR-505-5p, hsa-miR-515-3p, hsa-miR-518c-3p, hsa-miR-519a-3p, hsa-miR-519c-3p, hsa-miR-519d-3p, hsa-miR-519e-3p, hsa-miR-520d-5p, hsa-miR-524-5p, hsa-miR-541-3p, hsa-miR-543, hsa-miR-548ac,
hsa-miR-548as-3p, hsa-miR-548av-3p, hsa-miR-548bb-3p, hsa-miR-548d-3p, hsa-miR-548h-3p, hsa-miR-548z, hsa-miR-5698, hsa-miR-5787, hsa-miR-603, hsa-miR-607, hsa-miR-6074, hsa-miR-6077, hsa-miR-608, hsa-miR-611, hsa-miR-625-5p, hsa-miR-638, hsa-miR-6501-3p, hsa-miR-6512-5p, hsa-miR-652-5p, hsa-miR-654-5p, hsa-miR-6715b-5p, hsa-miR-6721-5p, hsa-miR-6729-5p, hsa-miR-6756-5p, hsa-miR-6766-5p,
hsa-miR-6769a-5p, hsa-miR-6769b-5p, hsa-miR-6778-3p, hsa-miR-6780b-5p, hsa-miR-6782-5p, hsa-miR-6789-5p, hsa-miR-6791-3p, hsa-miR-6795-5p, hsa-miR-6803-5p, hsa-miR-6808-5p, hsa-miR-6824-5p, hsa-miR-6825-5p, hsa-miR-6826-5p, hsa-miR-6828-5p, hsa-miR-6829-3p, hsa-miR-6836-3p, hsa-miR-6842-3p, hsa-miR-6847-5p, hsa-miR-6870-5p, hsa-miR-6885-5p, hsa-miR-6887-5p, hsa-miR-6893-5p, hsa-miR-7106-5p, hsa-miR-7109-5p, hsa-miR-7111-5p,
hsa-miR-718, hsa-miR-744-3p, hsa-miR-766-5p, hsa-miR-7853-5p, hsa-miR-7856-5p, hsa-miR-8059, hsa-miR-8485, hsa-miR-889-5p, hsa-miR-92a-1-5p, hsa-miR-92a-2-5p, hsa-miR-92a-3p, hsa-miR-92b-3p, hsa-miR-93-5p, hsa-miR-940

microRNA set: negative regulation of axonogenesis (GO:0050771)
